Gene set: DAPSONE
Species: Homo sapiens
Database: Harmonizome dataset DGIdb Drug Targets 2026
Description: A sulfone that is diphenylsulfone in which the hydrogen atom at the 4 position of each of the phenyl groups is substituted by an amino group. It is active against a wide range of bacteria, but is mainly employed for its actions against Mycobacterium leprae, being used as part of multidrug regimens in the treatment of all forms of leprosy. (Chemical Entities of Biological Interest Ontology, CHEBI_4325)
Link: https://dgidb.org/results?searchType=drug&searchTerms=DAPSONE
Set type: drug
Association: protein-drug associations by data aggregation and curation
Measurement: association by data aggregation

Genes (11):
- TAS2R40 (taste 2 receptor member 40)
- HLA-B (major histocompatibility complex, class I, B)
- GNRH1 (gonadotropin releasing hormone 1)
- CYB5R3 (cytochrome b5 reductase 3)
- HLA-A (major histocompatibility complex, class I, A)
- HLA-DRB1 (major histocompatibility complex, class II, DR beta 1)
- G6PD (glucose-6-phosphate dehydrogenase)
- CYP2C9 (cytochrome P450 family 2 subfamily C member 9)
- CYP1A2 (cytochrome P450 family 1 subfamily A member 2)
- CYP2D6 (cytochrome P450 family 2 subfamily D member 6 (gene/pseudogene))
- CYP3A4 (cytochrome P450 family 3 subfamily A member 4)
